Organism: Schizosaccharomyces pombe
Source: PomBase single-locus phenotype annotations (part 4 of 4)

Genes whose perturbation gives this phenotype, continued:
- sgf73: sgf73delta (deletion, cell growth assay) PMID:23173672; sgf73delta (deletion, cell growth assay) PMID:37787768
- sgo1: sgo1delta (deletion, cell growth assay) PMID:23173672
- shd1 (Sla1 family protein Shd1): shd1delta (deletion, cell growth assay) PMID:34984977; shd1delta (deletion, cell viability assay) PMID:34984977; shd1delta (deletion, cell growth assay) PMID:37787768
- she9: she9delta (deletion, cell growth assay) PMID:23173672
- shf1: shf1delta (deletion, cell growth assay) PMID:38718864
- shm1: shm1delta (deletion, cell growth assay) PMID:37787768
- shy1: shy1delta (deletion, cell growth assay) PMID:37787768
- sif2: sif2delta (deletion, cell growth assay) PMID:37787768
- sif3: sif3delta (deletion, cell growth assay) PMID:37787768
- sim3: sim3delta (deletion, cell growth assay) PMID:37787768
- sin1: sin1delta (deletion, cell growth assay) PMID:23703609
- sip1: sip1delta (deletion, cell growth assay) PMID:37787768
- siw14: siw14delta (deletion, cell growth assay) PMID:37787768
- ski3: ski3delta (deletion, cell growth assay) PMID:37787768
- slc1: slc1delta (deletion, cell growth assay) PMID:37787768
- slm9: slm9delta (deletion, cell growth assay) PMID:37787768
- sls1: sls1delta (deletion, cell growth assay) PMID:37787768
- slx1: slx1delta (deletion, cell growth assay) PMID:29898918
- slx8: slx8-29 (unknown, Not assayed or wild type, cell growth assay) PMID:41330900; slx8-29 (unknown, Not assayed or wild type, cell growth assay) PMID:27398807; slx8-R247G (amino_acid_mutation, Not assayed or wild type, cell growth assay) PMID:28552615
- smc5: smc5-S610G (amino_acid_mutation, Not assayed or wild type, cell growth assay) PMID:28134253; smc5-Y612G (amino_acid_mutation, Not assayed or wild type, cell growth assay) PMID:28134253; smc5-R609E,R615E (amino_acid_mutation, Not assayed or wild type, cell growth assay) PMID:28134253
- smc6: smc6-F528A (amino_acid_mutation, Not assayed or wild type, cell growth assay) PMID:28134253; smc6-X (amino_acid_mutation, Not assayed or wild type, cell growth assay) PMID:26446992; smc6-X (amino_acid_mutation, Not assayed or wild type, cell growth assay) PMID:21976700; 3 more
- snd301: snd301delta (deletion, cell growth assay) PMID:23173672
- snf5: snf5delta (deletion, cell growth assay) PMID:23173672; snf5delta (deletion, cell growth assay) PMID:37787768
- sno1: sno1delta (deletion, cell growth assay) PMID:37787768
- snr1: snr1delta (deletion, cell growth assay) PMID:23695164
- snz1: snz1delta (deletion, cell growth assay) PMID:19264558; snz1delta (deletion, cell growth assay) PMID:37787768
- sod2 (manganese superoxide dismutase): sod2delta (deletion, cell growth assay) PMID:37787768
- spa1: spa1delta (deletion, cell growth assay) PMID:23173672
- spc19 (DASH complex subunit Spc19): spc19delta (deletion, cell growth assay) PMID:26791325; spc19delta (deletion, cell growth assay) PMID:37787768
- spc2: spc2delta (deletion, cell growth assay) PMID:37787768
- spe1: spe1delta (deletion, cell growth assay) PMID:23173672
- spe2: spe2delta (deletion, cell growth assay) PMID:37787768
- spf1: spf1delta (deletion, cell growth assay) PMID:37787768
- spn4: spn4delta (deletion, cell growth assay) PMID:37787768
- spo4: spo4delta (deletion, cell growth assay) PMID:34984977
- spo5: spo5delta (deletion, cell growth assay) PMID:23173672; spo5delta (deletion, cell growth assay) PMID:37787768
- SPOM_SPAC1039.02: efn2delta (deletion, cell growth assay) PMID:37787768
- SPOM_SPAC1039.08: soa1delta (deletion, cell growth assay) PMID:37787768
- SPOM_SPAC1071.09C: djc9delta (deletion, cell growth assay) PMID:34984977; djc9delta (deletion, cell growth assay) PMID:37787768
- SPOM_SPAC11E3.10: SPAC11E3.10delta (deletion, cell growth assay) PMID:23173672
- SPOM_SPAC15A10.06: nhx1delta (deletion, cell growth assay) PMID:23173672
- SPOM_SPAC1687.14C: SPAC1687.14cdelta (deletion, cell growth assay) PMID:34984977
- SPOM_SPAC17A2.11: SPAC17A2.11delta (deletion, cell growth assay) PMID:37787768
- SPOM_SPAC186.07C (hydroxyacid dehydrogenase): SPAC186.07cdelta (deletion, cell growth assay) PMID:37787768
- SPOM_SPAC1952.04C: SPAC1952.04cdelta (deletion, cell growth assay) PMID:37787768
- SPOM_SPAC1B3.02C: SPAC1B3.02cdelta (deletion, cell growth assay) PMID:37787768
- SPOM_SPAC1B3.08: SPAC1B3.08delta (deletion, cell growth assay) PMID:37787768
- SPOM_SPAC1B3.20: SPAC1B3.20delta (deletion, cell growth assay) PMID:37787768
- SPOM_SPAC1F12.10C: SPAC1F12.10cdelta (deletion, cell growth assay) PMID:37787768
- SPOM_SPAC227.17C: rea1delta (deletion, cell growth assay) PMID:34984977; rea1delta (deletion, cell growth assay) PMID:37787768
- SPOM_SPAC22A12.14C: SPAC22A12.14cdelta (deletion, cell growth assay) PMID:34984977
- SPOM_SPAC23C4.09C: SPAC23C4.09cdelta (deletion, cell growth assay) PMID:34984977
- SPOM_SPAC23D3.13C: mon2delta (deletion, cell growth assay) PMID:37787768
- SPOM_SPAC24H6.13: SPAC24H6.13delta (deletion, cell growth assay) PMID:23173672
- SPOM_SPAC25A8.03C: SPAC25A8.03cdelta (deletion, cell growth assay) PMID:34984977
- SPOM_SPAC27E2.03C (Obg-like ATPase): ola1delta (deletion, cell growth assay) PMID:34984977; ola1delta (deletion, cell growth assay) PMID:37787768
- SPOM_SPAC27F1.05C: SPAC27F1.05cdelta (deletion, cell growth assay) PMID:23173672
- SPOM_SPAC29B12.14C: SPAC29B12.14cdelta (deletion, cell growth assay) PMID:23173672
- SPOM_SPAC2E1P3.01: SPAC2E1P3.01delta (deletion, cell growth assay) PMID:37787768
- SPOM_SPAC2H10.01: SPAC2H10.01delta (deletion, cell growth assay) PMID:37787768
- SPOM_SPAC3H1.08C: SPAC3H1.08cdelta (deletion, cell growth assay) PMID:34984977
- SPOM_SPAC4G8.04 (GTPase-activating protein): SPAC4G8.04delta (deletion, cell growth assay) PMID:37787768
- SPOM_SPAC4H3.06: rss1delta (deletion, cell growth assay) PMID:34984977; rss1delta (deletion, cell growth assay) PMID:38048463
- SPOM_SPAC607.06C: SPAC607.06cdelta (deletion, cell growth assay) PMID:23173672
- SPOM_SPAC644.09 (pyridoxal phosphate homeostasis protein): SPAC644.09delta (deletion, cell growth assay) PMID:37787768
- SPOM_SPAC683.02C: SPAC683.02cdelta (deletion, cell growth assay) PMID:34984977
- SPOM_SPAC688.03C: SPAC688.03cdelta (deletion, cell growth assay) PMID:34984977; SPAC688.03cdelta (deletion, cell growth assay) PMID:37787768
- SPOM_SPAC694.02: SPAC694.02delta (deletion, cell growth assay) PMID:37787768
- SPOM_SPAC7D4.05: SPAC7D4.05delta (deletion, cell growth assay) PMID:34984977
- SPOM_SPAC7D4.13C (uncharacterized protein): SPAC7D4.13cdelta (deletion, cell growth assay) PMID:37787768
- SPOM_SPAC823.09C: SPAC823.09cdelta (deletion, cell growth assay) PMID:23173672
- SPOM_SPAC869.04: SPAC869.04delta (deletion, cell growth assay) PMID:23173672
- SPOM_SPAC8C9.04: SPAC8C9.04delta (deletion, cell growth assay) PMID:23173672
- SPOM_SPAC8E11.05C: laa2delta (deletion, cell growth assay) PMID:37787768
- SPOM_SPAC9.06C (5'-methylthioribulose-1-phosphate dehydratase): mta3delta (deletion, cell growth assay) PMID:37787768
- SPOM_SPAC922.03: SPAC922.03delta (deletion, cell growth assay) PMID:23173672; SPAC922.03delta (deletion, cell growth assay) PMID:37787768
- SPOM_SPAP14E8.05C: SPAP14E8.05cdelta (deletion, cell growth assay) PMID:34984977
- SPOM_SPAP27G11.14C: SPAP27G11.14cdelta (deletion, cell growth assay) PMID:37787768
- SPOM_SPAPB1A10.08: SPAPB1A10.08delta (deletion, cell growth assay) PMID:23173672
- SPOM_SPAPB1A10.13: SPAPB1A10.13delta (deletion, cell growth assay) PMID:23173672
- SPOM_SPAPB1A11.02: SPAPB1A11.02delta (deletion, cell growth assay) PMID:34984977
- SPOM_SPAPB2B4.07: SPAPB2B4.07delta (deletion, cell growth assay) PMID:34984977
- SPOM_SPBC12D12.05C: SPBC12D12.05cdelta (deletion, cell growth assay) PMID:37787768
- SPOM_SPBC16A3.02C: SPBC16A3.02cdelta (deletion, cell growth assay) PMID:34984977; SPBC16A3.02cdelta (deletion, cell growth assay) PMID:37787768
- SPOM_SPBC16C6.01C: SPBC16C6.01cdelta (deletion, cell viability assay) PMID:34984977
- SPOM_SPBC16G5.07C: sto1delta (deletion, cell growth assay) PMID:37787768
- SPOM_SPBC16H5.08C: SPBC16H5.08cdelta (deletion, cell growth assay) PMID:37787768
- SPOM_SPBC16H5.14C: SPBC16H5.14cdelta (deletion, cell growth assay) PMID:34984977
- SPOM_SPBC1703.13C: mir1delta (deletion, cell growth assay) PMID:37787768
- SPOM_SPBC1773.04: SPBC1773.04delta (deletion, cell growth assay) PMID:37787768
- SPOM_SPBC17A3.05C: SPBC17A3.05cdelta (deletion, cell growth assay) PMID:37787768
- SPOM_SPBC1861.05: SPBC1861.05delta (deletion, cell growth assay) PMID:37787768
- SPOM_SPBC18E5.08: SPBC18E5.08delta (deletion, cell growth assay) PMID:37787768
- SPOM_SPBC18E5.14C: SPBC18E5.14cdelta (deletion, cell growth assay) PMID:37787768
- SPOM_SPBC21.03C: SPBC21.03cdelta (deletion, cell growth assay) PMID:34984977
- SPOM_SPBC21B10.15: SPBC21B10.15delta (deletion, cell growth assay) PMID:37787768
- SPOM_SPBC23G7.13C: SPBC23G7.13cdelta (deletion, cell growth assay) PMID:37787768
- SPOM_SPBC2A9.02: SPBC2A9.02delta (deletion, cell growth assay) PMID:23173672
- SPOM_SPBC3B8.08: SPBC3B8.08delta (deletion, cell growth assay) PMID:34984977
- SPOM_SPBC428.10: SPBC428.10delta (deletion, cell growth assay) PMID:23173672
- SPOM_SPBC557.02C: SPBC557.02cdelta (deletion, cell growth assay) PMID:37787768
- SPOM_SPBC713.14C: SPBC713.14cdelta (deletion, cell growth assay) PMID:37787768
- SPOM_SPBC887.08: SPBC887.08delta (deletion, cell growth assay) PMID:37787768
- SPOM_SPBC887.17: SPBC887.17delta (deletion, cell growth assay) PMID:40402811
- SPOM_SPBP19A11.02C: SPBP19A11.02cdelta (deletion, cell growth assay) PMID:23173672
- SPOM_SPBP23A10.17: SPBP23A10.17delta (deletion, cell growth assay) PMID:37787768
- SPOM_SPBPB21E7.05: SPBPB21E7.05delta (deletion, cell growth assay) PMID:37787768
- SPOM_SPBPB2B2.05: SPBPB2B2.05delta (deletion, cell growth assay) PMID:37787768
- SPOM_SPBPB7E8.01: SPBPB7E8.01delta (deletion, cell growth assay) PMID:37787768
- SPOM_SPCC1259.08: SPCC1259.08delta (deletion, cell growth assay) PMID:23173672
- SPOM_SPCC1259.16: SPCC1259.16delta (deletion, cell growth assay) PMID:37787768
- SPOM_SPCC126.12: SPCC126.12delta (deletion, cell growth assay) PMID:34984977; SPCC126.12delta (deletion, cell growth assay) PMID:23173672
- SPOM_SPCC1494.08C: SPCC1494.08cdelta (deletion, cell viability assay) PMID:34984977
- SPOM_SPCC1620.13: SPCC1620.13delta (deletion, cell growth assay) PMID:23173672
- SPOM_SPCC18.10: SPCC18.10delta (deletion, cell growth assay) PMID:37787768
- SPOM_SPCC18.17C: hsm3delta (deletion, cell growth assay) PMID:37787768
- SPOM_SPCC188.14: SPCC188.14delta (deletion, cell growth assay) PMID:37787768
- SPOM_SPCC4F11.03C: SPCC4F11.03cdelta (deletion, cell growth assay) PMID:37787768
- SPOM_SPCC594.04C: SPCC594.04cdelta (deletion, cell growth assay) PMID:37787768
- SPOM_SPCC5E4.10C: saf6delta (deletion, cell growth assay) PMID:34984977
- SPOM_SPCC613.01 (transporter): SPCC613.01delta (deletion, cell growth assay) PMID:37787768
- SPOM_SPCC613.03: ssp120delta (deletion, cell growth assay) PMID:23173672
- SPOM_SPCC622.15C (uncharacterized protein): SPCC622.15cdelta (deletion, cell growth assay) PMID:23173672
- SPOM_SPCC63.06: wdr89delta (deletion, cell growth assay) PMID:34984977
- SPOM_SPCC736.13: SPCC736.13delta (deletion, cell growth assay) PMID:37787768
- SPOM_SPCC794.03: SPCC794.03delta (deletion, cell growth assay) PMID:34984977
- SPOM_SPCC794.04C: SPCC794.04cdelta (deletion, cell growth assay) PMID:37787768
- SPOM_SPCC794.15: SPCC794.15delta (deletion, cell growth assay) PMID:37787768
- SPOM_SPNCRNA.1348: SPNCRNA.1348delta (deletion, cell growth assay) PMID:34984977
- SPOM_SPNCRNA.137: SPNCRNA.137+ (wild_type, Overexpression, cell growth assay) PMID:34984977
- SPOM_SPNCRNA.177: SPNCRNA.177+ (wild_type, Overexpression, cell growth assay) PMID:34984977
- SPOM_SPNCRNA.282 (ncRNA): SPNCRNA.282delta (deletion, cell growth assay) PMID:34984977
- SPOM_SPNCRNA.31: SPNCRNA.31delta (deletion, cell growth assay) PMID:34984977
- SPOM_SPNCRNA.399: SPNCRNA.399+ (wild_type, Overexpression, cell growth assay) PMID:34984977
- SPOM_SPNCRNA.819 (ncRNA): SPNCRNA.819+ (wild_type, Overexpression, cell growth assay) PMID:34984977
- SPOM_SPNCRNA.941: SPNCRNA.236delta145-922 (partial_nucleotide_deletion, cell growth assay) PMID:34984977
- SPOM_SPNCRNA.965: SPNCRNA.965delta (deletion, cell growth assay) PMID:34984977
- SPOM_SPNCRNA.989: SPNCRNA.989delta (deletion, cell viability assay) PMID:34984977
- spp27: spp27delta (deletion, cell growth assay) PMID:37787768
- spt2 (histone H3-H4 chaperone Spt2): spt2delta (deletion, cell growth assay) PMID:37787768
- spt20: spt20delta (deletion, cell growth assay) PMID:23173672; spt20delta (deletion, cell growth assay) PMID:33223513
- spt5: spt5delta-CTR (partial_amino_acid_deletion, Not assayed or wild type, cell growth assay) PMID:32366382
- spt6: spt6delta (deletion, cell growth assay) PMID:37787768
- spt7: spt7delta (deletion, cell growth assay) PMID:33223513
- srb11 (cyclin CycC-like Srb mediator subunit Srb11): srb11delta (deletion, cell growth assay) PMID:37787768
- sre2: sre2delta (deletion, cell growth assay) PMID:37787768
- sro7: sro7delta (deletion, cell growth assay) PMID:37787768
- srp40: srp40delta (deletion, cell growth assay) PMID:37787768
- srr1: srr1delta (deletion, cell growth assay) PMID:37237082; srr1-H148A (amino_acid_mutation, Not assayed or wild type, cell growth assay) PMID:37237082; srr1-W157R (amino_acid_mutation, Not assayed or wild type, cell growth assay) PMID:37237082; 1 more
- srs2: srs2delta (deletion, cell growth assay) PMID:23173672; srs2delta (deletion, cell growth assay) PMID:37787768; srs2delta (deletion, cell growth assay) PMID:31149897; 3 more
- ssa1: ssa1delta (deletion, cell growth assay) PMID:23173672
- ssb1: ssb1-R339H (amino_acid_mutation, Not assayed or wild type, cell growth assay) PMID:37200372; ssb1-G78E (amino_acid_mutation, Not assayed or wild type, cell growth assay) PMID:37200372; ssb1-1 (amino_acid_mutation, Not assayed or wild type, cell growth assay) PMID:37200372; 3 more
- ssb3: ssb3delta (deletion, cell growth assay) PMID:19264558; ssb3delta (deletion, cell growth assay) PMID:26791325; ssb3delta (deletion, cell growth assay) PMID:37787768; 3 more
- ssr4: ssr4delta (deletion, cell growth assay) PMID:37787768
- ssu72: ssu72delta (deletion, cell growth assay) PMID:37787768
- stb3: stb3delta (deletion, cell growth assay) PMID:23173672
- stc1: stc1delta (deletion, cell growth assay) PMID:37787768
- ste20 (target of rapamycin complex 2 subunit ste20): ste20delta (deletion, cell growth assay) PMID:19264558; ste20delta (deletion, cell growth assay) PMID:37787768; ste20delta (deletion, cell growth assay) PMID:23703609
- sti1 (chaperone activator Sti1): sti1delta (deletion, cell growth assay) PMID:37787768
- stm1: stm1delta (deletion, cell growth assay) PMID:23173672
- stn1 (telomere cap complex subunit Stn1): stn1-226 (amino_acid_mutation, Not assayed or wild type, cell growth assay) PMID:29774234
- sty1: sty1delta (deletion, cell growth assay) PMID:23695164; spc1-M13 (unknown, Not assayed or wild type, cell growth assay) PMID:9154834
- sua1: sua1delta (deletion, cell growth assay) PMID:37787768
- sul2: sul2delta (deletion, cell growth assay) PMID:23173672
- sus1: sus1delta (deletion, cell growth assay) PMID:37787768
- swc2: swc2delta (deletion, cell growth assay) PMID:37787768
- swc3: swc3delta (deletion, cell growth assay) PMID:37787768
- swc5: swc5delta (deletion, cell growth assay) PMID:37787768
- swd1: swd1delta (deletion, cell growth assay) PMID:37787768
- swd22: swd22delta (deletion, cell growth assay) PMID:37787768
- swd3: swd3delta (deletion, cell growth assay) PMID:37787768
- swi1: swi1-DDT-h1 (amino_acid_mutation, Not assayed or wild type, cell growth assay) PMID:22952839; swi1-delta-DDT (partial_amino_acid_deletion, Not assayed or wild type, cell growth assay) PMID:22952839; swi1delta (deletion, cell growth assay) PMID:18045993; 8 more
- swi10 (DNA repair endonuclease non-catalytic (ERCC1) subunit Swi10): swi10delta (deletion, cell growth assay) PMID:25203555
- swi3: swi3-146 (unknown, Not assayed or wild type, cell growth assay) PMID:23071723; swi3-W95R (amino_acid_mutation, Not assayed or wild type, cell growth assay) PMID:20967229; swi3-Y111N (amino_acid_mutation, Not assayed or wild type, cell growth assay) PMID:20967229; 11 more
- swi5: swi5-2A (amino_acid_mutation, Not assayed or wild type, cell growth assay) PMID:34208949; swi5-2D (amino_acid_mutation, Not assayed or wild type, cell growth assay) PMID:34208949; swi5delta (deletion, cell growth assay) PMID:34208949
- sws1 (SWIM domain-containing Srs2-interacting protein 1): sws1delta (deletion, cell growth assay) PMID:37787768
- sxa1: sxa1delta (deletion, cell growth assay) PMID:23173672
- sym1: sym1delta (deletion, cell growth assay) PMID:34984977; sym1delta (deletion, cell growth assay) PMID:37787768
- syt22: syt22delta (deletion, cell growth assay) PMID:37787768
- tah18: tah18delta (deletion, cell growth assay) PMID:37787768
- tal1: tal1delta (deletion, cell growth assay) PMID:37787768
- tam6: dmo2delta (deletion, cell growth assay) PMID:37787768
- tas3: tas3delta (deletion, cell growth assay) PMID:37787768
- tcg1: tcg1delta (deletion, cell growth assay) PMID:23173672
- tdh1: tdh1delta (deletion, cell growth assay) PMID:37787768
- tea4: tea4delta (deletion, cell growth assay) PMID:37787768
- tel2: tel2-C307Y (amino_acid_mutation, Not assayed or wild type, cell growth assay) PMID:31332096
- tfs1: tfs1delta (deletion, cell growth assay) PMID:34984977; tfs1delta (deletion, cell growth assay) PMID:37787768
- thi1: thi1delta (deletion, cell growth assay) PMID:37787768
- thi201: thi201delta (deletion, cell growth assay) PMID:37787768
- tho5: tho5delta (deletion, cell growth assay) PMID:37787768
- tif308: tif308delta (deletion, cell growth assay) PMID:34984977
- tif310: tif310delta (deletion, cell growth assay) PMID:34984977
- tim11: tim11delta (deletion, cell growth assay) PMID:26791325; tim11delta (deletion, cell growth assay) PMID:37787768
- tlc4: tlc4delta (deletion, cell viability assay) PMID:34984977; tlc4delta (deletion, cell growth assay) PMID:37787768
- tlg2: tlg2delta (deletion, cell growth assay) PMID:37787768
- tma23: tma23delta (deletion, cell growth assay) PMID:37787768
- toe1: toe1delta (deletion, cell growth assay) PMID:37787768
- tom6: tom6delta (deletion, cell growth assay) PMID:37787768
- tom7: tom7delta (deletion, cell growth assay) PMID:23173672; tom7delta (deletion, cell growth assay) PMID:37787768
- top1: top1delta (deletion, cell growth assay) PMID:37787768
- tor1: tor1delta (deletion, cell growth assay) PMID:34984977; tor1delta (deletion, cell growth assay) PMID:37787768; tor1delta (deletion, cell growth assay) PMID:23703609; 1 more
- tpp1: tpp1delta (deletion, cell growth assay) PMID:34984977; tpp1delta (deletion, cell viability assay) PMID:34984977; tpp1delta (deletion, cell growth assay) PMID:37787768
- tpp2: tpp2delta (deletion, cell growth assay) PMID:23173672
- trm5: trm5delta (deletion, cell growth assay) PMID:37787768
- trm734: trm734delta (deletion, cell growth assay) PMID:37787768
- trs130: trs130delta (deletion, cell growth assay) PMID:37787768
- trs8502: trs8502delta (deletion, cell growth assay) PMID:23173672
- trt1: trt1delta (deletion, cell growth assay) PMID:19264558
- trx2: trx2delta (deletion, cell growth assay) PMID:37787768
- tsr2 (rRNA processing protein Tsr2): tsr2delta (deletion, cell growth assay) PMID:23173672
- tsr401: tsr401delta (deletion, cell growth assay) PMID:37787768
- tup12: tup12delta (deletion, cell growth assay) PMID:37787768
- uap1: uap1delta (deletion, cell growth assay) PMID:37787768
- uba2: uba2delta (deletion, cell growth assay) PMID:37787768
- ubc13: ubc13delta (deletion, cell growth assay) PMID:37787768; ubc13delta (deletion, cell growth assay) PMID:38718864
- ubi1: ubi1delta (deletion, cell growth assay) PMID:19264558; ubi1delta (deletion, cell growth assay) PMID:37787768
- ubi3: ubi3delta (deletion, cell growth assay) PMID:23173672
- ubi4: ubi4delta (deletion, cell growth assay) PMID:37787768
- ubp14: ubp14delta (deletion, cell growth assay) PMID:37787768
- ubp16 (ubiquitin hydrolase Ubp16): ubp16delta (deletion, cell growth assay) PMID:19264558
- ubp2: ubp2-NES (fusion_or_chimera, Not assayed or wild type, cell growth assay) PMID:27151298; ubp2delta (deletion, cell growth assay) PMID:37787768; ubp2delta (deletion, cell growth assay) PMID:27151298
- ubp8: ubp8delta (deletion, cell growth assay) PMID:37787768
- ubr1: ubr1delta (deletion, cell growth assay) PMID:37787768
- ubx2: ubx2delta (deletion, cell growth assay) PMID:37787768
- ufd1: ufd1-2 (amino_acid_mutation, Not assayed or wild type, cell growth assay) PMID:22730331; ufd1-8 (amino_acid_mutation, Not assayed or wild type, cell growth assay) PMID:22730331; ufd1-3 (amino_acid_mutation, Not assayed or wild type, cell growth assay) PMID:22730331; 3 more
- uge1 (UDP-glucose 4-epimerase Uge1): uge1delta (deletion, cell growth assay) PMID:37787768
- ulp1: ulp1delta (deletion, cell growth assay) PMID:38917328
- ulp2: ulp2delta (deletion, cell growth assay) PMID:23173672
- upf3: upf3delta (deletion, cell growth assay) PMID:37787768
- ura1: ura1delta (deletion, cell growth assay) PMID:37787768
- ura2 (dihydroorotase Ura2): ura2delta (deletion, cell growth assay) PMID:37787768
- ura5: ura5delta (deletion, cell growth assay) PMID:37787768
- ure2: ure2delta (deletion, cell growth assay) PMID:37787768
- uri1: uri1delta (deletion, cell growth assay) PMID:37787768
- urm1: urm1delta (deletion, cell growth assay) PMID:37787768
- usp102: usp102delta (deletion, cell growth assay) PMID:25375137; usp102delta (deletion, cell growth assay) PMID:37787768
- vac7: vac7delta (deletion, cell growth assay) PMID:23173672; vac7delta (deletion, cell growth assay) PMID:37787768
- vas2: vas2delta (deletion, cell growth assay) PMID:37787768
- vba2: vba2delta (deletion, cell growth assay) PMID:37787768
- vhc1: vhc1delta (deletion, cell growth assay) PMID:37787768
- vid21: vid21+ (wild_type, Knockdown, cell growth assay) PMID:30992049
- vph2: vph2delta (deletion, cell growth assay) PMID:26791325
- vps15: vps15delta (deletion, cell growth assay) PMID:15821139
- vps20: vps20delta (deletion, cell growth assay) PMID:23173672
- vps25 (ESCRT-II subunit protein VPS25): vps25delta (deletion, cell growth assay) PMID:23173672; vps25delta (deletion, cell growth assay) PMID:37787768
- vps26: vps26delta (deletion, cell growth assay) PMID:23173672; vps26delta (deletion, cell growth assay) PMID:37787768
- vps3: vps3delta (deletion, cell growth assay) PMID:37787768
- vps35: vps35delta (deletion, cell growth assay) PMID:26791325; vps35delta (deletion, cell growth assay) PMID:37787768
- vps4: vps4delta (deletion, cell growth assay) PMID:37787768
- vps41: vps41delta (deletion, cell growth assay) PMID:37787768
- vps45: vps45delta (deletion, cell growth assay) PMID:37787768
- vps66: vps66delta (deletion, cell growth assay) PMID:37787768
- vps71: vps71delta (deletion, cell growth assay) PMID:37787768
- vps901: vps901delta (deletion, cell growth assay) PMID:26791325; vps901delta (deletion, cell growth assay) PMID:37787768
- vta1: vta1delta (deletion, cell growth assay) PMID:34984977
- wdr44: wdr44delta (deletion, cell viability assay) PMID:34984977
- wdr7: wdr7delta (deletion, cell growth assay) PMID:26791325
- wdr70: wdr70delta (deletion, cell growth assay) PMID:27098497
- wdr83: wdr83delta (deletion, cell growth assay) PMID:37787768; wdr83delta (deletion, cell growth assay) PMID:38673778
- wee1: wee1-50 (amino_acid_mutation, Not assayed or wild type, cell growth assay) PMID:15297457; wee1delta (deletion, cell growth assay) PMID:15821139
- wis1 (mitogen-activated protein kinase kinase Wis1): wis1delta (deletion, cell growth assay) PMID:34984977; wis1delta (deletion, cell growth assay) PMID:15821139; wis1delta (deletion, cell growth assay) PMID:37787768; 1 more
- wsp1: wsp1delta (deletion, cell growth assay) PMID:37787768
- wwm2: wwm2delta (deletion, cell growth assay) PMID:23173672
- xlf1: xlf1+ (wild_type, Overexpression, cell growth assay) PMID:25533340
- yaf9: yaf9delta (deletion, cell growth assay) PMID:26791325
- yar1: yar1delta (deletion, cell growth assay) PMID:37787768
- ymc1: ymc1delta (deletion, cell growth assay) PMID:37787768
- yme1: yme1delta (deletion, cell growth assay) PMID:37787768
- yme2: yme2delta (deletion, cell growth assay) PMID:25375137
- yox1: yox1delta (deletion, cell growth assay) PMID:26791325; yox1delta (deletion, cell growth assay) PMID:37787768
- ypa1: ypa1delta (deletion, cell growth assay) PMID:26791325; ypa1delta (deletion, cell growth assay) PMID:37787768
- yta12: yta12delta (deletion, cell growth assay) PMID:37787768
- zhf1: zhf1delta (deletion, cell growth assay) PMID:37787768
- zip1 (DNA-binding transcription factor Zip1): zip1delta (deletion, cell growth assay) PMID:37787768
- zip2: zip2delta (deletion, cell growth assay) PMID:37787768
- zng1 (nucleotide-binding domain-containing protein CobW/HypB/UreG): zng1delta (deletion, cell growth assay) PMID:37787768
- zrt1: zrt1delta (deletion, cell growth assay) PMID:37787768

Phenotype: sensitive to methyl methanesulfonate
A phenotype observed in the vegetative growth phase of the life cycle in which cells show increased sensitivity to methyl methanesulfonate. Cells stop growing (and may die) at a concentration of methyl methanesulfonate that allows wild type cells to grow.
Identifier: FYPO:0000089
Synonyms: hypersensitive to methyl methanesulfonate; sensitive to methyl methanesulfonate during vegetative growth; sensitive to methyl methanesulphonate; sensitive to MMS
Parent terms: is a sensitive to DNA damaging agents
